Organism: Bos taurus
Source: Gene Ontology annotations
Aspect: molecular function
Evidence codes: IBA biological aspect of ancestor; IDA direct assay; IEA electronic annotation; ISS sequence or structural similarity

Genes annotated directly (4):
- KCNJ2 (potassium inwardly rectifying channel subfamily J member 2): enables, ISS; IEA
- SCIN (scinderin): enables, IDA PMID:8780652; IBA
- SNX20 (sorting nexin 20): enables, ISS; IEA
- VIL1 (villin 1): enables, ISS; IBA

Genes annotated directly: enables, IEA (23):
ACTN2, AMER1, COMMD1, EXOC7, FCHO2, FZD7, GSDME, JPH2, KCNJ1, KCNQ1, MARK1, MTSS2, MYO1G, OSBPL2, PFN2, PHLDA3, PLCZ1, RAG2, RS1, SDCBP, SNX21, TULP1, TWF2

Genes annotated directly: enables, IBA (7):
- AVIL (advillin)
- CAPG (capping actin protein, gelsolin like)
- FRMPD4 (FERM and PDZ domain containing 4)
- GSDMA (gasdermin A)
- GSN (gelsolin)
- SVIL (supervillin)
- VILL (villin like)

Genes annotated directly: enables, IBA; IEA (4):
- GRAMD2A (GRAM domain containing 2A)
- GSDMD (gasdermin D)
- MAPKAP1 (MAPK associated protein 1)
- PLEKHA4 (pleckstrin homology domain containing A4)

Genes annotated directly: enables, ISS (6):
CGAS KCNJ3 ALOX15 KRIT1 DNM2 PLCD1

GO term: phosphatidylinositol-4,5-bisphosphate binding
Binding to phosphatidylinositol-4,5-bisphosphate, a derivative of phosphatidylinositol in which the inositol ring is phosphorylated at the 4' and 5' positions.
Identifier: GO:0005546
Synonyms: 1-phosphatidyl-1D-myo-inositol 4,5-bisphosphate binding; phosphatidylinositol 4,5-bisphosphate binding; PtdIns(4,5)P2 binding
Parent terms: is a phosphatidylinositol phosphate binding; is a phosphatidylinositol bisphosphate binding
